Organism: Homo sapiens
Source: DisGeNET, all sources
Class: Disease or Syndrome

Score 0.3 or more (1):
POMC

Score 0.1 to 0.3 (1):
CRP

Score below 0.1, mostly text-mined (31):
HLA-B, TNF, NOD2, HLA-DPB1, IL1B, MEFV, ACR, ACAN, BMP2, BMP7, CD37, CD68, CD74, CRYGD, VCAN, HLA-A, HLA-C, HLA-DRB1, IL1A, IL17A, RYR1, VEGFA, WDHD1, DKK1, SMUG1,
IBD4, SOST, CREB3L1, RBM45, CDAN1, IL23R

Disease: Sacroiliitis
UMLS: C0574960
